PMC11236317-aging-16-205930-s001.pdf-0-DDIT3_DDIT3
Homo sapiens, Harmonizome dataset Rummagene Transcription Factor Associations 2026

Study: PMC11236317
Set type: transcription factor
Association: gene-transcription factor associations from automated text-mining of biomedical literature
Measurement: association by text-mining

Genes (62):
- DSCAM (DS cell adhesion molecule)
- NPAS3 (neuronal PAS domain protein 3)
- EPB41 (erythrocyte membrane protein band 4.1)
- FANCL (FA complementation group L)
- GLUL (glutamate-ammonia ligase)
- HUS1 (HUS1 checkpoint clamp component)
- USP30 (ubiquitin specific peptidase 30)
- COL9A1 (collagen type IX alpha 1 chain)
- ARL4A (ARF like GTPase 4A)
- RNF19A (ring finger protein 19A, RBR E3 ubiquitin protein ligase)
- TOB1 (transducer of ERBB2, 1)
- ATP10B (ATPase phospholipid transporting 10B (putative))
- NCOA7 (nuclear receptor coactivator 7)
- GUSB (glucuronidase beta)
- SYP (synaptophysin)
- PPOX (protoporphyrinogen oxidase)
- CYP11B2 (cytochrome P450 family 11 subfamily B member 2)
- DOCK4 (dedicator of cytokinesis 4)
- LRRC4C (leucine rich repeat containing 4C)
- FOXN3 (forkhead box N3)
- ARRB1 (arrestin beta 1)
- PSME4 (proteasome activator subunit 4)
- NXPH1 (neurexophilin 1)
- CEBPG (CCAAT enhancer binding protein gamma)
- KDM1A (lysine demethylase 1A)
- RND3 (Rho family GTPase 3)
- GRIK1 (glutamate ionotropic receptor kainate type subunit 1)
- DRD3 (dopamine receptor D3)
- SEC23IP (SEC23 interacting protein)
- PCNA (proliferating cell nuclear antigen)
- SRD5A1 (steroid 5 alpha-reductase 1)
- RRAS2 (RAS related 2)
- HABP2 (hyaluronan binding protein 2)
- RPL3 (ribosomal protein L3)
- ADRB2 (adrenoceptor beta 2)
- GRM7 (glutamate metabotropic receptor 7)
- XDH (xanthine dehydrogenase)
- NAALADL2 (N-acetylated alpha-linked acidic dipeptidase like 2)
- IGF1R (insulin like growth factor 1 receptor)
- PIK3C2A (phosphatidylinositol-4-phosphate 3-kinase catalytic subunit type 2 alpha)
- SORCS1 (sortilin related VPS10 domain containing receptor 1)
- ATF3 (activating transcription factor 3)
- MEF2A (myocyte enhancer factor 2A)
- RGS6 (regulator of G protein signaling 6)
- NTM (neurotrimin)
- TRPA1 (transient receptor potential cation channel subfamily A member 1)
- PRKCB (protein kinase C beta)
- CD180 (CD180 molecule)
- DDC (dopa decarboxylase)
- OPHN1 (oligophrenin 1)
- PNPLA3 (patatin like domain 3, 1-acylglycerol-3-phosphate O-acyltransferase)
- PTPRT (protein tyrosine phosphatase receptor type T)
- ANKS1B (ankyrin repeat and sterile alpha motif domain containing 1B)
- BAX (BCL2 associated X, apoptosis regulator)
- CBLB (Cbl proto-oncogene B)
- ATRIP (ATR interacting protein)
- IL4 (interleukin 4)
- PTGDR (prostaglandin D2 receptor)
- IRX1 (iroquois homeobox 1)
- QKI (QKI, KH domain containing RNA binding)
- PRDX6 (peroxiredoxin 6)
- MRE11 (MRE11 double strand break repair nuclease)
